# PFKM

Organism: Homo sapiens
Source: Harmonizome dataset Pathway Commons Protein-Protein Interactions
Set type: interacting protein
Association: protein-protein associations from low-throughput or high-throughput protein-protein interaction data
Measurement: association by data aggregation

phosphofructokinase, muscle. Three phosphofructokinase isozymes exist in humans: muscle, liver and platelet. These isozymes function as subunits of the mammalian tetramer phosphofructokinase, which catalyzes the phosphorylation of fructose-6-phosphate to fructose-1,6-bisphosphate. Tetramer composition varies depending on tissue type. This gene encodes the muscle-type isozyme. Mutations in this gene have been associated with glycogen storage disease type VII, also known as Tarui disease. Alternatively spliced transcript variants have been described.[provided by RefSeq, Nov 2009] (NCBI Entrez Gene Database, 5213)

Genes (921):
ACTN1, PAXIP1, NUF2, RAVER1, HIP1R, LRRC40, ANXA6, LASP1, UBL4A, TRAP1, SFPQ, NIPBL, XPO5, POLR3D, MDN1, ACSS2, RBM4, PDCD6, RPL36, NCOR1, POLR2A, RNF17, ACTR2, HTATSF1, CLTCL1,
TRUB1, RPL23A, RPS6KB2, VIM, DHX9, SSRP1, ERAL1, ARID1A, CTTN, DDX46, SNRPA1, ATP6V0A4, SET, HAUS7, TRIP13, EIF4A1, RFX5, AQR, EGFR, SREK1, KLC4, RAB5B, RPL13, ADD1, UBE2N,
NUCLEOLIN, COG4, ANAPC1, GTPBP4, ELAVL1, EEFSEC, KNTC1, NAT10, GTF3C4, RTCB, VPS33A, POLR2E, COPS2, SNRNP200, NUP37, SRSF5, CPSF3, CCNB1, PDLIM7, TUBA1C, TUBB, ANAPC2, CHEK1, ZBTB7C, HSPD1,
BID, POLR3E, RAB11B, CDK3, ILF3, RPS25, COPA, RAC1, ASAH1, ORC3, BABAM2, ARF4, HIC2, RIOK1, PBRM1, SMC4, SRP19, GEMIN6, TAF12, HNRNPU, SART1, SNW1, CPSF7, CARD10, STAT3,
DDX41, MORF4L2, KANSL1, ENAH, TAGLN2, TUBG1, CYFIP1, CHD7, ACTB, LIMS1, HNRNPD, DDX19A, TRRAP, LGALS4, SF3B2, PPIA, PIP4K2C, DDX17, SHROOM3, DHX15, RAB5A, HSPA5, SF3B3, XPO7, MYL6B,
COASY, NCAPD2, NCAPH, U2SURP, SF3A2, MED12L, ACACA, OLA1, S100A9, RBM17, MYH11, CPSF4, RPL31, TUBB2A, DIAPH3, PLCD3, MYO15B, SNAPC4, NSUN5, GET3, COPZ1, TRIP12, HLTF, CNOT3, BCL7C,
KPNA2, CHD3, PCNT, EPB41, WASF2, TNFAIP2, PLEC, AURKA, EIF3L, CUL3, CCT5, LAP3, PHGDH, MACF1, G6PD, HGS, UBE2M, TRIM28, CHD4, KIF2C, PCBP1, RPL22, SNRPB2, NR2F2, CLINT1,
HSPA12A, PRPF40A, PARP1, TP53I3, ZC3HC1, MRE11, LRWD1, SPTAN1, PICALM, INTS3, NCKAP1, HNRNPK, DDX21, GTF2I, AP3B1, KIF27, EIF2B4, PKP3, FAF1, MED4, DEPDC7, SUMO2, SHOC2, UBTD1, CPNE3,
TUFM, MED12, MAPK8, DIDO1, VAC14, PSMC3, MSN, SIN3A, USP39, COPS7A, SRRM2, MATR3, PAICS, MYH14, MAP7, LRRC1, HNRNPA3, MYH9, BZW2, UBQLN1, UBN1, SMARCA5, MYBBP1A, SRSF7, SEC24C,
NUP153, CUL4A, PAK1, CDC27, CNOT12, DPF2, HSP90AA1, FHOD1, ILK, GSDME, PSMD1, COPS6, NUDC, RAB5C, KIF21A, DNM2, SF3A3, RIF1, PUM2, KIF4A, ANXA11, RPL24, PLA2G4A, ATP6V1B2, VPS35,
RBMX, EPPK1, PLEK2, NUP93, ARAP1, PRP4K, DSP, RNF2, CDC23, CDC16, SRP72, PPM1D, HDLBP, PSMC1, DCP2, NPM1, PLK1, SHC1, NDUFB2, SMARCAD1, TIAL1, EIF3E, GNE, RBBP4, EBNA1BP2,
PSMD3, PHACTR4, TPX2, UPF2, RAB11A, CPSF1, UBA1, HBS1L, EIF2D, BTAF1, SND1, RPS3, XRN2, RHOC, IQGAP1, RPL3, ANXA7, NADSYN1, ALYREF, PRPF8, EXOC1, LUC7L2, USP48, PRPF6, CHD1L,
EIF4G2, TPR, LAS1L, SQSTM1, RBBP7, PKN2, CSK, PITPNB, PSMC6, EIF3B, CPSF2, INTS12, UBE2Q1, DMAP1, PARVA, ERCC6L, HSP90AB1, HIRA, RAD50, UMPS, CAND1, COPS3, SMC2, ARGLU1, TUBB4B,
DDX1, APOL2, KHDRBS1, CNOT1, NAP1L1, MROH1, PRKDC, LSM7, ARHGDIB, TANC2, RBM7, STAT1, PAK4, SNRPA, RALY, CASP3, PRKAG1, INTS13, FNTB, PABPC1, USP10, SNRPD1, CTNNA1, FLNB, LDHA,
BRD7, KPNB1, NAP1L4, TCP1, ANXA1, PURA, ACSL4, ANXA4, ITPK1, RPLP0, RANGAP1, COPS8, MTA2, IPO7, ZW10, SNX2, PSMD13, TAF15, ATP6V1H, POGZ, ZNF326, SF3B1, SRSF6, SPTBN1, PFKL,
U2AF2, CDK1, HLA-A, RPS18, WDR18, RPL12, SYNCRIP, YWHAE, SEH1L, RPL8, PPP2R1B, PTBP1, EZR, CCT7, RBM10, USP24, SRP68, PARP4, CST4, ANLN, YLPM1, MSH6, GATAD2A, PABPN1, RAB1A,
FASN, DIAPH1, APBB1IP, MARCKS, CFL1, MYO1F, KMT2D, IPO4, ANXA2, SNX12, MED16, NACC1, METTL13, PRPF19, CDC20, EIF3H, RPS6KA4, FUBP1, RPS14, ERCC1, UBE2O, LENG9, HNRNPR, ELMO1, SETX,
NUP155, DOCK2, GPA33, CDC73, GAPDH, GNAS, COPG1, MAPK3, CKAP5, SEPTIN11, HNRNPC, BABAM1, MAD1L1, MYO1B, PIK3R4, SMARCA2, C11orf58, VRK1, ROCK2, UBC, MBD3, MVB12A, KTI12, PRDX1, UBXN1,
PSMD12, ILF2, CLTA, EFTUD2, DNAJC13, PELO, CDC42BPB, XPO6, BRD4, UPF1, SCP2, PRCC, CCT8, KIF11, RNF130, SEPTIN9, RPS13, FIP1L1, MAGEE2, BLM, GSPT1, GTF3C2, GTF3C3, HDAC2, TRIM21,
KNL1, ABCF1, SAR1B, STK24, RACK1, BAZ1A, GDI1, PDIA3, TAF5L, PYGB, CAPZB, UNC45A, NELFCD, SEC23B, FLNC, MPP2, ADNP, SEPTIN7, MELK, VTA1, PDXK, STX7, PPFIA1, RAB7A, PFKFB2,
THOC1, HNRNPA1, BRIX1, FHL2, CLTC, COPB2, ARCN1, ARF1, UCHL5, SNUPN, DOCK1, RAB10, TOX4, AFG2A, SPEN, SRP14, SF3A1, DDX39B, DTYMK, RBM15, SLK, UBA5, SMN2, RFC5, RFC4,
SSUH2, GNA14, HNRNPA2B1, CD9, ORC2, BRD8, SYMPK, STARD10, CHERP, OSBP, NBN, PCF11, EHMT1, RAN, EHD1, FIG4, SUMO1, MVP, PDCD6IP, GTF3C5, AP1B1, MCC, EXOC4, MAGED2, ARHGEF1,
DDX23, SCYL2, NR2C2, PSMC4, RBM45, GNB3, PLRG1, SRRM1, ARPC3, TPT1, XPO1, TRMT1L, CCT2, AFG2B, DOCK5, PIP, PSMC2, DNAAF5, RCC2, DHX8, RAC2, EHD4, BPNT1, DDB1, ECPAS,
SNRNP40, FYTTD1, CUL1, EIF5B, PCNA, HDAC1, SRSF4, PTBP2, EIF2S1, PRPF3, CES2, HNRNPM, MYO6, TKFC, ST13P4, DDX3X, DDX39A, NIBAN2, ETF1, SEC23A, VASP, YY1, CTNND1, XPOT, TSG101,
AP2A2, DCP1A, PLIN3, CHD8, RAE1, RBM14, CDKN2AIP, GBE1, COG1, PKM, MARK2, PCBP2, AP3S1, RPL4, KDM1A, NUDT21, CDK12, CCT6A, STAG2, BUB1B, INTS6, GTPBP1, FANCI, KPNA1, SERBP1,
ESYT1, SRSF1, LTN1, OXSR1, MYL12A, YEATS4, TUBB3, HNRNPH1, SF3B4, EIF3G, VSNL1, XRCC6, SMC3, ATRX, EPB41L2, SCAF8, DYNC1LI1, DDX42, NOS1, GTF3C1, EXOC7, PSTPIP2, INTS1, LMNA, LRRC47,
POLD1, HSPB1, MSH2, MAP2K2, CAPG, PSMD2, TWF1, HSPA6, STAG1, DNM1L, RFC2, SMARCB1, NRG1, CAV3, DSTN, KIFBP, COPS4, TALDO1, DYNLL1, NF1, HSPA8, GLMN, PSMC5, FEN1, CLP1,
FLNA, AKR7A2, GATAD2B, THAP1, CCNT1, G3BP1, POLE, YBX3, CAPZA1, TUBGCP4, TUBGCP2, ARHGEF2, ANAPC7, CLASP1, NSF, SERPINH1, STAB1, PPP1CA, NDC80, TMOD3, SMCHD1, IPO5, PSMD11, ECT2, DDX6,
IPO9, EPB41L3, SUPT16H, WIZ, AIMP1, BAG6, DDX5, TUBGCP3, SUGT1, MX1, PWP1, BUB1, EPS8L2, EIF2S3, EXOSC6, ARHGAP1, GPS2, KIF5B, EIF2S2, MYO1C, RFC3, MTA3, MYO1D, ZNF638, GULP1,
SUPV3L1, IQGAP2, SRP54, ACTG1, GEMIN4, EXOSC10, EIF4A2, IQGAP3, NR2F6, EXOC2, SRSF2, TPM3, COG6, SNRPE, WAPL, EXOC5, ARFGEF2, SEPTIN2, SNRNP70, CUL2, FUS, PELP1, RPL7A, VPS4B, TAOK1,
DDX47, VPS36, RBM39, ABCF3, UBE2S, DOCK8, SGTA, ARFIP1, NOLC1, RFX1, PARVB, RAD21, TTK, AHNAK, BUB3, EIF4A3, RAB8A, MAP2K3, CDK9, ACTR1A, HELLS, NONO, GCN1, HNRNPF, MORF4L1,
LMO7, API5, TLN2, CAPZA2, PRKCA, AKAP8, RXRB, RAD18, CCDC22, RUVBL2, U2AF1, NFKB2, BCLAF1, EEF1A1, AGR2, SMARCC2, KIF5A, G3BP2, VPS51, DRG1, EXOC3, RNF32-DT, PFKP, ATR, WDR11,
ARF5, PPIB, TNPO1, COPG2, HNRNPA0, CNOT10, THRAP3, POLR1C, TUBA4A, GMPS, ELF2, TUBA3E, CWC15, SMARCE1, SEC31B, BCAS2, HUWE1, NCAPG, DYNC1H1, THOC2, PPP2R1A, TMPO, MYO1E, DDX19B, MYL6,
MYL12B, ELP1, TUBB1, SMG1, DCTN2, RING1, MLH1, SERPINB6, ACTA2, LDLRAP1, WRNIP1, SMARCC1, MAP2K4, SMC1A, CSTF3, MTREX, HSP90B1, EDC4, NCOR2, SMARCD1, RUVBL1, NEDD4, HMGB1, CCT3, DCTN1,
TLN1, WDR5, TAF9, AURKB, SERPINB1, RSU1, PLS1, NUP107, ENO1, COPB1, BRD2, GOLGB1, EIF3I, TARDBP, RPL19, SORBS1, FANCD2, FBXO6, SRSF3, MAP2K7, MLKL, EFHD2, ACTL6A, SFI1, TTC39B,
COPS7B, CDC42, VPS33B, RBBP5, WDR33, IK, PUM1, SNRPD3, ETV6, SENP3, COPS5, CDC5L, USO1, TBL1XR1, CBS, HNRNPAB, NELFB, EWSR1, YTHDC2, STRN3, PNN, GPN1, ACIN1, RACGAP1, CCT4,
ARRB1, FERMT1, CSE1L, SRSF11, RCOR1, MINPP1, DYNC1LI2, ATM, PTER, NFIC, PRPS2, SCRIB, PUF60, RPS19, BZW1, DNAJA1, NTPCR, INTS8, PTBP3, RANBP2, ANPEP

Link: http://www.ncbi.nlm.nih.gov/gene/5213
